Actinobacillus pleuropneumoniae serovar 3 str. JL03: curated Gene Ontology annotations
Source: UniProt-GOA
Evidence codes: ISS sequence or structural similarity

transaldolase activity (molecular function, GO:0004801)
- tal (Transaldolase): enables, ISS
